# IRF3 (interferon regulatory factor 3)

Organism: Homo sapiens
Source: ChEA3 tissue library, adipose
Content: genes co-expressed with the factor in samples of this tissue

Co-expressed genes (300):
CXXC1, ZNF444, ARHGAP33, PTOV1, SNRNP70, YJU2B, ARHGEF1, RHOT2, SH3GLB2, SCNN1D, RHPN1, CDK10, NPEPL1, DENND6B, ZNF692, HDAC10, CENPT, INO80E, YJEFN3, DCAF15, SH2B1, MUS81, TAF1C, EXD3, ENGASE,
PLA2G4B, TRIP10, PPOX, GRIPAP1, CCDC159, INPP5E, CRIP2, PRR14, TCEA2, GDI1, EGFL8, IFFO1, STARD3, ZMIZ2, EML3, UCKL1, SLC12A9, SRRT, TBC1D17, TUT1, TRMT2A, CHRD, LRCH4, GSDMD, INTS11,
TMEM259, AKAP17A, FHIP2B, TMUB2, TNFRSF14, KIFC2, KAT2A, OTUD5, MAP3K11, NPDC1, TYK2, WASH6P, SLC35H1, WBP2, CHTF18, HSF4, RAD9A, LGI4, PKN3, ZNF276, ULK3, GIGYF1, DUS1L, CLASRP, LZTR1,
SPSB3, CDC37, FBXL6, MTMR9LP, QTRT1, WASH2P, TUBGCP6, ARRDC1, SLC26A10P, TCIRG1, PPP1R12C, TMEM255B, SIGIRR, EGFL7, ADAM15, CLK2, TLE5, APBB3, CDH24, SAP25, LMF2, SAXO4, NOXA1, CDK11A, RGL2,
PHF1, TSC2, MBD6, ABTB1, TBKBP1, GGA1, CPLX1, CPSF1, SDR39U1, STK11IP, LCAT, CCDC61, HDAC7, CARD10, SPOUT1, TNFRSF25, RANBP3, TRMT1, ARHGAP4, TEPSIN, PRKRIP1, WASH3P, CCDC9, DNM2, BCAM,
GGA3, ZNF76, MYO15B, LENG8, ADCY4, BGLAP, NEIL1, VPS28, MAN2C1, REM1, CCS, NXF1, POLR2H, FAM193B, ARHGEF17, PCED1A, LIMS2, GDPD3, PLA2G6, ARAF, DCST2, SAFB2, HMG20B, SGSM3, TMC6,
KANK3, PPIL2, ZNF316, EPOR, HDAC6, MZF1, BAIAP2L2, TAOK2, SHFL, MAPK8IP3, CROCC, CORO7, ZNF775, RGS11, ZSCAN18, MAP3K6, TNK2, CIRBP, ATG4B, GRK2, AC255361.1, MED24, STX4, PIDD1, HYAL2,
TMEM175, PRKD2, ZNF213, PNPLA7, FBXO44, TBCD, PILRB, GIT1, HIP1R, CDK9, XRCC3, MLXIPL, RNPEPL1, FRS3, SIN3B, CCDC154, MED15, RAB11B, ACBD4, ALDH16A1, LPCAT4, FAM229A, SHKBP1, GPS1, RAB3IL1,
PARP10, KLHDC4, CAMTA2, CD81, TCF25, NHERF2, WRAP73, PPP2R3B, PRICKLE4, MIR1199, SCARF1, PNKP, CIZ1, CAPN10, HSPA12B, DPH7, CHKB, MCOLN1, FLYWCH1, NPIPA1, MATCAP1, ATF6B, ZFTRAF1, PPM1F, FCGRT,
ACTR1B, RNF167, NISCH, TTC31, AGAP3, RUSC1, TMEM74B, TBC1D13, AC138969.4, ACD, LRSAM1, TFEB, KLC4, NDOR1, ABCA7, NUP62, CDK11B, PELP1, COL18A1, SGSH, MIB2, SLC2A4RG, COL11A2, LEMD2, FAM156B,
ZNF467, MBD1, FN3K, ZDHHC1, LTBP3, TRIM47, SORBS3, SAFB, POLL, AKAP8L, CYBC1, PYCR2, TINAGL1, NSUN5P1, TELO2, DNAJB2, SIPA1, SCN1B, PLD2, NARF, GGT5, FO538757.1, CEP131, NELFB, CYGB,
RP13-104F24.3, NRBP2, PAXX, TCF7L1, CACNA2D2, ZDHHC8, ABHD17A, PRPF6, RALY, CCNL2, INPPL1, NSUN5P2, TDRD10, HECTD3, ALS2CL, MLLT6, RAPGEFL1, RP4-800G7.2, CRTC2, ATN1, SH3GL1P3, POLM, DBNL, NAPA, TSPAN4
